Gene set: Ino80 complex (GO:0031011)
Organism: Drosophila melanogaster
Source: FlyEnrichr library GO Cellular Component 2018
Set type: genes annotated to a Gene Ontology cellular component

Genes (11):
- rept (reptin)
- pont (pontin)
- Act5C (Actin 5C)
- CG11970 (uncharacterized protein)
- CG12659 (uncharacterized protein)
- Arp5 (Actin-related protein 5)
- CG18004 (uncharacterized protein)
- Ino80 (INO80 complex subunit)
- Arp8 (Actin-related protein 8)
- pho (pleiohomeotic)
- CG32202 (uncharacterized protein)
